GO0097372 nad dependent histone deacetylase activity h3 k18 specific
Homo sapiens, miEAA, miRWalk GO mature

microRNAs (22):
hsa-miR-34a-5p hsa-miR-149-5p hsa-miR-145-5p hsa-miR-140-5p hsa-miR-1-3p hsa-miR-671-5p hsa-miR-433-3p hsa-miR-449b-5p hsa-miR-26b-5p hsa-miR-30c-5p hsa-miR-30a-5p hsa-miR-22-3p hsa-miR-615-3p hsa-miR-29b-3p hsa-miR-92a-3p hsa-let-7a-5p hsa-miR-449a hsa-miR-335-5p hsa-miR-24-3p hsa-miR-181a-5p hsa-miR-365a-3p hsa-miR-17-5p
